negative regulation of telomeric DNA binding (GO:1904743)
Mus musculus, miEAA, GO Annotations indirect mature

microRNAs (9):
mmu-miR-19b-3p, mmu-miR-24-3p, mmu-miR-149-5p, mmu-miR-181a-5p, mmu-miR-15a-5p, mmu-miR-7b-5p, mmu-miR-17-5p, mmu-miR-297a-5p, mmu-miR-9-5p
